# regulation of ventricular cardiac muscle cell membrane repolarization

Organism: Gallus gallus
Source: Gene Ontology annotations
Aspect: biological process
Evidence codes: IBA biological aspect of ancestor; IEA electronic annotation

Any process that modulates the establishment or extent of a membrane potential in the polarizing direction towards the resting potential in a ventricular cardiomyocyte.

Genes annotated directly (3):
- KCNE4 (potassium voltage-gated channel subfamily E regulatory subunit 4): involved in, IBA
- KCNH6 (potassium voltage-gated channel subfamily H member 6): involved in, IBA
- KCNE3 (potassium voltage-gated channel subfamily E regulatory subunit 3): involved in, IBA

Genes annotated directly: involved in, IBA; IEA (5):
KCNE2, KCNE5, KCNH2, KCNE1, SCN4B

Genes annotated directly: involved in, IEA (6):
AKAP9 ANK2 CACNA2D1 CAV3 KCNQ1 SNTA1

Further genes annotated to more specific terms (1):
CASQ2

Identifier: GO:0060307
Synonyms: regulation of ventricular cardiac muscle cell repolarization; regulation of ventricular cardiomyocyte membrane repolarization
Parent terms: is a regulation of cardiac muscle cell membrane repolarization
Regulates: regulates ventricular cardiac muscle cell membrane repolarization
Child terms with annotated genes: regulation of membrane repolarization during ventricular cardiac muscle cell action potential (1)
